# PBMC-L3-Plasmacytoid Dendritic Cell

Organism: Homo sapiens
Source: Enrichr library Azimuth 2023
Set type: marker genes of a cell type
Resource: https://azimuth.hubmapconsortium.org/

Genes (9):
IL3RA IRF7 IRF8 ITM2C LILRA4 PLD4 SERPINF1 TCF4 UGCG
